Curated Gene Ontology annotations of one organism
Evidence codes: ISS sequence or structural similarity

plasma membrane (cellular component, GO:0005886)
- waaC (Lipopolysaccharide heptosyltransferase 1): located in, ISS

Organism: Escherichia coli RS218
